negative regulation of RNA biosynthetic process
Mus musculus, Gene Ontology annotations

Any process that stops, prevents or reduces the frequency, rate or extent of RNA biosynthetic process.

Identifier: GO:1902679
Synonyms: down regulation of RNA anabolism; down regulation of RNA biosynthesis; down regulation of RNA biosynthetic process; down regulation of RNA formation; down regulation of RNA synthesis; down-regulation of RNA anabolism
Parent terms: is a negative regulation of macromolecule biosynthetic process; is a negative regulation of RNA metabolic process; is a regulation of RNA biosynthetic process
Regulates: negatively regulates RNA biosynthetic process
Child terms with annotated genes: negative regulation of single stranded viral RNA replication via double stranded DNA intermediate (7); negative regulation of DNA-templated transcription (1368)
Aspect: biological process
Further genes annotated only to more specific terms: 1370
Evidence codes: IEA electronic annotation; ISO sequence orthology

Genes annotated directly (2):
- Rgn (regucalcin): involved in, ISO
- Inpp5k (inositol polyphosphate 5-phosphatase K): involved in, IEA
